microRNA set: GO0034045 pre autophagosomal structure membrane
Species: Homo sapiens
Database: miEAA, miRWalk GO mature

microRNAs (17):
- hsa-miR-335-5p
- hsa-miR-193b-3p
- hsa-miR-320a-3p
- hsa-miR-98-5p
- hsa-miR-92a-3p
- hsa-miR-133b
- hsa-miR-103a-3p
- hsa-miR-375-3p
- hsa-miR-505-5p
- hsa-miR-16-5p
- hsa-let-7a-5p
- hsa-miR-30b-5p
- hsa-miR-186-5p
- hsa-miR-188-3p
- hsa-miR-423-5p
- hsa-miR-615-3p
- hsa-miR-196a-5p
